transmembrane receptor protein tyrosine kinase activator activity
Homo sapiens, Gene Ontology annotations

Binds to and increases the activity of a transmembrane receptor protein tyrosine kinase.

Identifier: GO:0030297
Parent terms: is a protein tyrosine kinase activator activity; is a signaling receptor activator activity
Aspect: molecular function
Evidence codes: IBA biological aspect of ancestor; IDA direct assay; IEA electronic annotation; IGI genetic interaction; ISS sequence or structural similarity; NAS non-traceable author statement; TAS traceable author statement

Genes annotated directly (14):
- AGRN (agrin): enables, IBA
- ANGPT4 (angiopoietin 4): enables, IDA PMID:10051567; IDA PMID:15851516
- AREG (amphiregulin): enables, IDA PMID:8702723; IEA
- BTC (betacellulin): enables, IDA PMID:12399441; IDA PMID:9168114
- DGKQ (diacylglycerol kinase theta): enables, IGI with EGF (has input EGFR) PMID:22732145
- EFNA5 (ephrin A5): enables, NAS (part of neurotrophin TRK receptor signaling pathway; has input UniProtKB:P35739) PMID:19036963
- EGF (epidermal growth factor): enables, IDA PMID:11336639; TAS PMID:9712850
- EREG (epiregulin): enables, IDA PMID:28783046; IDA PMID:9556621
- GREM1 (gremlin 1, DAN family BMP antagonist): enables, ISS; IEA
- HBEGF (heparin binding EGF like growth factor): enables, IDA PMID:8702723; IEA
- NGF (nerve growth factor): enables, IEA
- NRG1 (neuregulin 1): enables, NAS PMID:1348215; NAS PMID:1350381; IDA (part of ERBB2 signaling pathway) PMID:9553078
- NRG3 (neuregulin 3): enables, NAS PMID:9275162
- VEGFA (vascular endothelial growth factor A): enables, IDA (occurs in endothelial cell of umbilical vein; has input KDR) PMID:20497126
